Experiment (factor, PMID, method, cell type, species): CLOCK 20551151 CHIPSEQ 293T HUMAN
Species: Homo sapiens
Database: ChEA3, literature ChIP-seq library
Content: genes bound by the factor in one published ChIP-seq study

Putative targets (405):
ABCA1, ABCC5, ABHD6, ACKR3, ACLY, ACOT1, ACSL5, ACTB, ACTC1, ACTN1, ADAM17, ADAM19, ADAMTSL4, ADIPOR2, AK2, AK3, AKAP1, AKT1, ALAS1, AMD1, ANGPTL2, ANGPTL4, ANKRD46, ANP32A, ANXA2,
AQP1, AQP4, AQR, ARSA, ATF4, ATP1A2, ATP1B3, ATP2A2, ATP6V1D, AUTS2, AVPR1A, B4GALT6, BAZ1B, BCL2, BCL6, BCLAF1, BEX1, BHLHE40, BICD2, BMAL1, BNIP2, BNIP3L, BRI3, BSN, BTF3L4,
C1QTNF1, CALD1, CALM2, CALR, CARHSP1, CAVIN3, CCDC12, CCDC28B, CCNG2, CCT3, CCT5, CD82, CDK2AP1, CDK5RAP3, CDKN1A, CDKN1B, CEACAM1, CEBPA, CEBPB, CEP350, CES3, CHCHD7, CHD6, CHKA, CIRBP,
CKB, CLDN5, CLIP1, CLOCK, CLPX, CLU, COL13A1, COL18A1, COL4A1, COL4A2, COL5A3, COL6A1, COMT, COQ10B, CSNK1A1, CX3CL1, CXCL12, CYB5B, CYB5R3, CYGB, CYS1, DAB2, DAB2IP, DALRD3, DAPK1,
DAZAP2, DBP, DCTN2, DDIT4, DDX3X, DENND2B, DGAT1, DGAT2, DHRS3, DIO2, DNAJA4, DNAJB1, DNAJB4, DNAJB6, DNAJB9, DPEP1, DPP7, DUSP1, DUSP19, DYNLL1, EDF1, EEF2, EFHD1, EGR1, EIF1,
EIF4B, EIF5, ELAVL1, ELN, ENPEP, EPHX1, ERBB3, ETF1, F11R, FABP7, FBXO21, FBXW7, FCGRT, FGF1, FKBP4, FKBP5, FLCN, FMO1, FMO2, FOS, FSCN1, FUBP1, FUS, FUT8, G0S2,
GADD45A, GADD45B, GNL3, GPT2, GSTA3, GTF2IRD1, H1-0, H1-2, H2AC25, H2BC4, H3-3B, H6PD, HERPUD1, HES6, HEXIM1, HLF, HMGB3, HRH1, HSP90AA1, HSP90AB1, HSP90B1, HSPA5, HSPD1, HSPE1, ID1,
IDI1, IGFBP4, INMT, INTS6, INTS8, IRF6, ITGA6, ITPR1, IVNS1ABP, KCNMA1, KDELR3, KRAS, KRTCAP2, LAPTM4B, LASP1, LITAF, LMNA, LMO4, LOXL1, LPIN1, LSS, MAF1, MANF, MAP3K6, MAPK1,
MAPK14, MARCKS, MARK3, MARVELD1, MCL1, MED28, MEF2A, MFSD1, MGST3, MIDN, MKNK2, MLXIP, MMP14, MORF4L2, MRAP, MTARC2, MTDH, MTSS1, MVD, MYH9, MYL9, NAB1, NAP1L1, NCAM1, NDEL1,
NDUFB10, NECTIN3, NEDD9, NET1, NFKBIA, NHERF1, NHERF2, NHSL1, NIPSNAP1, NOCT, NPAS2, NPC1, NPR3, NR2F2, NR4A1, NSDHL, NUCLEOLIN, OGA, OSBPL11, OSBPL9, PABPN1, PARN, PCBP2, PCK1, PDCD4,
PDCD6IP, PDHB, PDIA4, PDIA6, PDK1, PDRG1, PDXK, PER1, PER2, PER3, PFKFB3, PFKP, PGRMC1, PHLDB1, PIM1, PIM3, PITPNM1, PJA1, PLA2G7, PLAT, PLD1, PLPP3, PMVK, PNPLA3, PPARGC1B,
PPID, PPP1R15B, PPP1R3C, PRDX2, PRP4K, PRPS1, PSMA6, PSMD11, PSMD4, PTDSS2, PTGER3, PTGES3, PTK2, PTPN1, PTPN2, PTPRG, PTPRS, PXMP2, RAB34, RASD1, RBM3, RDH11, RGS2, RHOBTB2, RIOX2,
RORC, RPN2, RRAD, RSAD2, RUNX2, S100A10, SASH1, SCARB1, SDC2, SEMA4A, SERINC1, SERPINE1, SERPINH1, SF1, SF3B1, SGPL1, SH3BP5, SIX3, SLC16A1, SLC22A5, SLC25A17, SLC25A25, SLC25A29, SLC25A30, SLC25A5,
SLC2A4, SLC39A6, SLC44A2, SLC6A6, SLC7A6, SMAD6, SNRK, SNTA1, SNX4, SNX5, SOX12, SP3, SPON2, SPRED2, SPSB1, SRSF2, SRSF3, SRSF5, SRSF6, SSR1, ST13, STAT3, STK24, STMN2, STT3B,
STX6, SULT1A1, SUMO1, TARDBP, TARS1, TBC1D20, TBCEL, TCAP, TEF, TEX261, TFRC, TGM2, THBD, THRAP3, TIMP3, TLE3, TLE4, TMEM33, TMEM86A, TMSB10, TNS2, TOB2, TOMM20, TPD52L2, TRAK1,
TRIB2, TRUB2, TSC22D1, TSC22D3, TSPAN6, TUBA1A, TUBB2A, UBAP2L, UBC, UBE2G1, UBE2H, UQCRC2, USP10, USP2, USP3, VAMP3, VCL, WDR6, XBP1, XDH, XPO7, XRN2, YPEL3, YWHAZ, ZFAND6,
ZFP36L1, ZFR, ZIM2, ZMYM6, ZNRF2
